Organism: Homo sapiens
Source: Harmonizome dataset PFOCR Pathway Figure Associations 2023
Set type: pathway

Genes (8):
- HBEGF (heparin binding EGF like growth factor)
- MMP2 (matrix metallopeptidase 2)
- MMP9 (matrix metallopeptidase 9)
- MTOR (mechanistic target of rapamycin kinase)
- PDGFB (platelet derived growth factor subunit B)
- PDGFRB (platelet derived growth factor receptor beta)
- SRC (SRC proto-oncogene, non-receptor tyrosine kinase)
- TIMP2 (TIMP metallopeptidase inhibitor 2)

Gene list: PMC3108474__F2
Membrane type-MMPs regulate vascular cell signaling in cancer (Pathway Figure Optical Character Recognition, )
Study: PMC3108474
Link: https://pfocr.wikipathways.org/figures/PMC3108474__F2.html
